Cytochrome P450 2A6 (CYP2A6)
Therapeutic Target Database, successful target

Gene: CYP2A6
Synonyms: Cytochrome P450(I); Cytochrome P450 IIA3; Coumarin 7-hydroxylase; CYPIIA6; CYP2A6; CYP2A3
Class: Paired donor oxygen oxidoreductase
EC number: EC 1.14.13.-
Function: Exhibits a high coumarin 7-hydroxylase activity. Can act in the hydroxylation of the anti-cancer drugs cyclophosphamide and ifosphamide. Competent in the metabolic activation of aflatoxin B1. Constitutes the major nicotine C-oxidase. Possesses low phenacetin O-deethylation activity.

Drugs by highest clinical status
Approved: Methoxsalen (binder)
